# polycystic kidney disease 6

Organism: Homo sapiens
Source: Alliance of Genome Resources disease annotations
Evidence codes: IAGP association of genotype and phenotype

An autosomal dominant polycystic kidney disease characterized by the development of multiple small renal cysts and progression to renal insufficiency or end-stage renal disease (ESRD) most often after the sixth decade that has material basis in heterozygous mutation in the DNAJB11 gene on chromosome 3q27.

Associated genes (1):
- DNAJB11 (DnaJ heat shock protein family (Hsp40) member B11): implicated, IAGP

Identifier: DOID:0060951
Synonyms: DNAJB11-RELATED CONDITION; PKD6; Polycystic Kidney Disease 6 with or without Polycystic Liver Disease
Parent terms: is a autosomal dominant polycystic kidney disease
